# PMC7844900-12943 2021 1323 MOESM2 ESM.xlsx-Supplementary Table 2-ACVR1 ACVR1

Organism: Homo sapiens
Source: Enrichr library Rummagene kinases
Set type: gene sets mined from supplementary tables of open-access papers
Resource: https://rummagene.com/

Genes (141):
AKT1, ALK, APC, APOB, AR, ARID1A, ARID1B, ARID2, ATM, ATRX, AXIN1, B2M, BCL10, BCL2, BCL6, BCOR, BRAF, CARD11, CASP8, CBFB, CBL, CCND1, CCND3, CD79B, CDH1,
CDK12, CDK4, CDKN1B, CDKN2A, CIC, CREBBP, CSMD3, CTCF, CTNNB1, DNAJB1, DNMT3A, EGFR, EP300, EPAS1, ERBB2, ERBB3, ERBB4, ERCC3, ETV6, FBXW7, FGFR2, FGFR3, FLT3, FOXA1, FOXL2,
FUBP1, GATA3, GNAQ, GNAS, H3-3A, H3-5, H3C13, H3C14, H3C15, HNF1A, HRAS, IDH1, IDH2, IKZF1, IL7R, IRF4, JAK2, JUN, KDM6A, KDR, KEAP1, KIT, KLF4, KMT2C, KMT2D,
KRAS, LRP1B, MAP2K1, MAP2K2, MAP2K4, MAP3K1, MAPK1, MAX, MED12, MET, MTOR, MYCN, MYOD1, NF1, NFE2L2, NOTCH1, NOTCH2, NRAS, NSD1, NTRK1, PAX5, PBRM1, PDGFRA, PIK3CA, PIK3R1,
PMS2, POLE, PPP2R1A, PPP6C, PTEN, PTPN11, RAC1, RAF1, RARA, RB1, RET, RHOA, RNF43, ROS1, RPL22, RUNX1, SETD2, SF3B1, SMAD2, SMAD3, SMAD4, SMARCA4, SMARCB1, SMO, SPOP,
SRSF2, STAG2, STAT3, STK11, TBX3, TCF7L2, TET1, TGFBR2, TP53, TP63, TRAF7, TSC1, U2AF1, VHL, WT1, XPO1

Study: PMC7844900
